Organism: Homo sapiens
Source: Orphanet rare diseases and associated genes

Associated genes (1):
- PCSK9 (proprotein convertase subtilisin/kexin type 9): disease-causing germline mutation(s), PMID:18566665

Disease: Hypocholesterolemia due to PCSK9 deficiency
Identifier: ORPHA:727932
Parent terms: is a Hypobetalipoproteinemia
